Organism: Rattus norvegicus
Source: Rat Genome Database disease ontology annotations
Evidence codes: ISO sequence orthology; ISS sequence or structural similarity

Genes annotated directly (1):
- Ift80 (intraflagellar transport 80): ISO from CTD; ISO from OMIM; ISS from MouseDO

Disease: asphyxiating thoracic dystrophy 2
An asphyxiating thoracic dystrophy that has material basis in homozygous mutation in the IFT80 gene on chromosome 3q25.
Identifier: DOID:0110086
Synonyms: ATD2; short-rib thoracic dysplasia 2 with or without polydactyly; SRTD2
Parent terms: is a asphyxiating thoracic dystrophy; is a autosomal recessive disease
